Organism: Homo sapiens
Source: DisGeNET, curated associations
Class: Disease or Syndrome

Associated genes (7):
- BMPR2 (bone morphogenetic protein receptor type 2): score 0.40; CTD; 1 papers
- CAV1 (caveolin 1): score 0.30; CTD; 0 papers
- HDAC1 (histone deacetylase 1): score 0.30; CTD; 1 papers
- KCNK3 (potassium two pore domain channel subfamily K member 3): score 0.30; CTD; 0 papers
- SMAD9 (SMAD family member 9): score 0.30; CTD; 0 papers
- HDAC4 (histone deacetylase 4): score 0.30; CTD; 1 papers
- HDAC5 (histone deacetylase 5): score 0.30; CTD; 1 papers

Disease: PULMONARY HYPERTENSION, PRIMARY, DEXFENFLURAMINE-ASSOCIATED
UMLS: C1969342
